Organism: Macaca mulatta
Source: Gene Ontology annotations
Aspect: molecular function
Evidence codes: IEA electronic annotation

Genes annotated directly (1):
- PDZD8 (PDZ domain containing 8): enables, IEA

GO term: mitochondrion-endoplasmic reticulum membrane tether activity
The binding activity of a molecule that brings together a mitochondrial outer membrane and an ER membrane either via membrane lipid binding or by interacting with a mitochondrial outer membrane protein, to establish or maintain the localization of the mitochondrion.
Identifier: GO:0140474
Synonyms: endoplasmic reticulum-mitochondrion membrane adaptor activity; endoplasmic reticulum-mitochondrion membrane tether activity; ER-mitochondrion membrane adaptor activity; ER-mitochondrion membrane tether activity; mitochondrion-endoplasmic reticulum membrane adaptor activity; mitochondrion-ER membrane adaptor activity
Parent terms: is a endoplasmic reticulum-organelle membrane tether activity
